GM2 gangliosidosis
Mus musculus, Alliance of Genome Resources disease annotations

A gangliosidosis that is characterized by excessive accumulation of ganglioside GM2 and related glycolipids in the lysosomes.

Identifier: DOID:3321
Synonyms: G(M2) Gangliosidoses; GM2 gangliosidose; GM2 gangliosidoses; GM>2< gangliosidosis
Parent terms: is a gangliosidosis
Child terms with annotated genes: Tay-Sachs disease (2); Sandhoff disease (1)
Evidence codes: IEA electronic annotation

Associated genes (1):
- Gm2a (GM2 ganglioside activator protein): implicated via orthology, IEA based on GM2A (Hsa)

Further genes annotated to more specific terms (2):
- Hexa (hexosaminidase A)
- Hexb (hexosaminidase B)
